microRNA set: positive regulation of B cell differentiation (GO:0045579)
Species: Homo sapiens
Database: miEAA, GO Annotations indirect mature

microRNAs (95):
- hsa-let-7c-5p
- hsa-miR-10a-5p
- hsa-miR-124-3p
- hsa-miR-1247-3p
- hsa-miR-1253
- hsa-miR-125a-3p
- hsa-miR-127-3p
- hsa-miR-133a-3p
- hsa-miR-133b
- hsa-miR-1343-3p
- hsa-miR-140-3p
- hsa-miR-143-3p
- hsa-miR-145-5p
- hsa-miR-1468-5p
- hsa-miR-150-5p
- hsa-miR-155-5p
- hsa-miR-181a-5p
- hsa-miR-193a-3p
- hsa-miR-1976
- hsa-miR-203a-3p
- hsa-miR-210-3p
- hsa-miR-2116-5p
- hsa-miR-214-3p
- hsa-miR-22-3p
- hsa-miR-22-5p
- hsa-miR-23a-5p
- hsa-miR-23b-5p
- hsa-miR-24-3p
- hsa-miR-26b-5p
- hsa-miR-296-3p
- hsa-miR-3074-5p
- hsa-miR-30a-3p
- hsa-miR-3182
- hsa-miR-3199
- hsa-miR-320a-3p
- hsa-miR-320c
- hsa-miR-331-3p
- hsa-miR-335-5p
- hsa-miR-339-5p
- hsa-miR-346
- hsa-miR-34a-5p
- hsa-miR-3657
- hsa-miR-365a-5p
- hsa-miR-365b-5p
- hsa-miR-3692-3p
- hsa-miR-375-3p
- hsa-miR-378j
- hsa-miR-424-5p
- hsa-miR-425-5p
- hsa-miR-4269
- hsa-miR-4273
- hsa-miR-4279
- hsa-miR-4308
- hsa-miR-4445-5p
- hsa-miR-4643
- hsa-miR-4667-3p
- hsa-miR-4669
- hsa-miR-4677-5p
- hsa-miR-4690-3p
- hsa-miR-4722-3p
- hsa-miR-4740-3p
- hsa-miR-4766-5p
- hsa-miR-486-3p
- hsa-miR-498-5p
- hsa-miR-5190
- hsa-miR-532-5p
- hsa-miR-5587-3p
- hsa-miR-5685
- hsa-miR-569
- hsa-miR-6090
- hsa-miR-615-3p
- hsa-miR-625-3p
- hsa-miR-642a-3p
- hsa-miR-642b-3p
- hsa-miR-6727-3p
- hsa-miR-6739-3p
- hsa-miR-6742-3p
- hsa-miR-6747-3p
- hsa-miR-6749-3p
- hsa-miR-6778-3p
- hsa-miR-6779-3p
- hsa-miR-6783-3p
- hsa-miR-6839-5p
- hsa-miR-6845-3p
- hsa-miR-6852-5p
- hsa-miR-6875-3p
- hsa-miR-7113-3p
- hsa-miR-7152-5p
- hsa-miR-7156-5p
- hsa-miR-8052
- hsa-miR-9-5p
- hsa-miR-93-3p
- hsa-miR-93-5p
- hsa-miR-939-3p
- hsa-miR-99b-3p
